Gene list: CYSTM1
Species: Homo sapiens
Database: Harmonizome dataset Pathway Commons Protein-Protein Interactions
Description: cysteine-rich transmembrane module containing 1.  (NCBI Entrez Gene Database, 84418)
Link: http://www.ncbi.nlm.nih.gov/gene/84418
Set type: interacting protein
Association: protein-protein associations from low-throughput or high-throughput protein-protein interaction data
Measurement: association by data aggregation

Genes (10):
- GLP1R (glucagon like peptide 1 receptor)
- GNAI2 (G protein subunit alpha i2)
- IER3IP1 (immediate early response 3 interacting protein 1)
- NDUFB11 (NADH:ubiquinone oxidoreductase subunit B11)
- RAB11A (RAB11A, member RAS oncogene family)
- SLC16A1 (solute carrier family 16 member 1)
- TMX1 (thioredoxin related transmembrane protein 1)
- UBC (ubiquitin C)
- UQCR10 (ubiquinol-cytochrome c reductase, complex III subunit X)
- UQCRQ (ubiquinol-cytochrome c reductase complex III subunit VII)
